Curated Gene Ontology annotations of one organism
Evidence codes: ISS sequence or structural similarity

absorption of visible light (biological process, GO:0016038)
- SWS2 (G-protein coupled receptors family 1 profile domain-containing protein): involved in, ISS
- SWS1 (G-protein coupled receptors family 1 profile domain-containing protein): involved in, ISS

Organism: Mniotilta varia
